# Acromegaly

Organism: Homo sapiens
Source: Enrichr library Jensen DISEASES
Set type: genes associated with a disease
Resource: http://diseases.jensenlab.org/

Genes (28):
- GAST (gastrin)
- SSTR5 (somatostatin receptor 5)
- IGFBP1 (insulin like growth factor binding protein 1)
- SSTR1 (somatostatin receptor 1)
- CRH (corticotropin releasing hormone)
- INS (insulin)
- IGFBP3 (insulin like growth factor binding protein 3)
- POMC (proopiomelanocortin)
- IGF1 (insulin like growth factor 1)
- SLCO2A1 (solute carrier organic anion transporter family member 2A1)
- AIP (AHR interacting HSP90 co-chaperone)
- GCG (glucagon)
- PRL (prolactin)
- VIP (vasoactive intestinal peptide)
- GHRH (growth hormone releasing hormone)
- PRKAR1A (protein kinase cAMP-dependent type I regulatory subunit alpha)
- GH1 (growth hormone 1)
- GHR (growth hormone receptor)
- SNED1 (sushi, nidogen and EGF like domains 1)
- TRH (thyrotropin releasing hormone)
- MEN1 (menin 1)
- GNRH1 (gonadotropin releasing hormone 1)
- STH (saitohin)
- SST (somatostatin)
- GHDC (GH3 domain containing)
- IGF2 (insulin like growth factor 2)
- SSTR2 (somatostatin receptor 2)
- GPR101 (G protein-coupled receptor 101)
